GO term: class I DNA-(apurinic or apyrimidinic site) endonuclease activity
Species: Nakaseomyces glabratus CBS 138
Database: Gene Ontology annotations
Description: Catalysis of the cleavage of an AP site 3' of the baseless site by a beta-lyase mechanism, leaving an unsaturated aldehyde, termed a 3'-(4-hydroxy-5-phospho-2-pentenal) residue, and a 5'-phosphate.
Identifier: GO:0140078
Synonyms: AP site-DNA 5'-phosphomonoester-lyase activity; class I DNA-(apurinic or apyrimidinic site) lyase activity; DNA-(apurinic or apyrimidinic site) 5'-phosphomonoester-lyase activity; DNA-(apurinic or apyrimidinic site) lyase activity
Parent terms: is a DNA-(apurinic or apyrimidinic site) endonuclease activity; is a carbon-oxygen lyase activity
Aspect: molecular function
Evidence codes: IEA electronic annotation

Genes annotated directly (1):
- CAGL0F00979g: enables, IEA
